Organism: Arabidopsis thaliana
Source: Gene Ontology annotations
Aspect: biological process
Evidence codes: IEA electronic annotation; IGI genetic interaction; IMP mutant phenotype

Genes annotated directly (11):
- AT2G26130 (RING/U-box protein with C6HC-type zinc finger): involved in, IMP PMID:24388521
- MYB47 (myb domain protein 47): acts upstream of or within, IMP PMID:32519347
- HSL1: involved in, IMP PMID:35763091
- DHAR1 (dehydroascorbate reductase): acts upstream of or within, IGI with DHAR1, DHAR2, DHAR3 PMID:32519347 | involved in, IEA
- AT3G17520 (Late embryogenesis abundant protein (LEA) family protein): acts upstream of or within, IMP PMID:32519347
- PSAD-1 (photosystem I subunit D-1): acts upstream of or within, IMP PMID:32519347
- AT4G02750 (Tetratricopeptide repeat (TPR)-like superfamily protein): acts upstream of or within, IMP PMID:32519347
- DHAR2 (dehydroascorbate reductase 2): acts upstream of or within, IGI with DHAR1, DHAR2, DHAR3 PMID:32519347 | involved in, IEA
- AT4G00940 (Dof-type zinc finger DNA-binding family protein): acts upstream of or within negative effect, IMP PMID:35845633
- DHAR3 (dehydroascorbate reductase 1): acts upstream of or within, IGI with DHAR1, DHAR2, DHAR3 PMID:32519347 | involved in, IEA
- AT2G27500 (Glycosyl hydrolase superfamily protein): acts upstream of or within, IMP PMID:36625794

GO term: acquisition of seed longevity
The acquisition of seed longevity is the ordered series of events during seed development, that prevent embryo deterioration and ROS damage and thus contribute to seed viability over time or in response to adverse environmental conditions. These events include protective (e.g. production of glassy cytoplasm ) and repair (e.g. oxidative stress responses) processes.
Identifier: GO:0140547
Parent terms: is a multicellular organismal process; part of seed development
